Parkinson's disease 22
Rattus norvegicus, Rat Genome Database disease ontology annotations

A late onset Parkinson's disease that has material basis in autosomal dominant inheritance of heterozygous mutation in the CHCHD2 gene, which encodes coiled-coil-helix-coiled-coil-helix domain containing protein 2, on chromosome 7p11.2.

Identifier: DOID:0080504
Synonyms: autosomal dominant Parkinson's disease 22; CHCHD2-RELATED CONDITION; PARK22; Parkinson disease 22, autosomal dominant
Parent terms: is a autosomal dominant disease; is a late onset Parkinson's disease
Evidence codes: ISO sequence orthology

Genes annotated directly (2):
- Chchd2 (coiled-coil-helix-coiled-coil-helix domain containing 2): ISO from OMIM; ISO from ClinVar PMID:25662902
- Chchd2l2 (coiled-coil-helix-coiled-coil-helix domain containing protein 2-like 2): ISO from OMIM; ISO from ClinVar PMID:25662902
